# GO0016798 hydrolase activity acting on glycosyl bonds

Organism: Mus musculus
Source: miEAA, miRWalk GO mature

microRNAs (14):
mmu-miR-181a-5p, mmu-miR-7b-5p, mmu-miR-340-5p, mmu-miR-324-3p, mmu-miR-301b-3p, mmu-miR-136-5p, mmu-miR-24-3p, mmu-miR-15a-5p, mmu-let-7b-5p, mmu-miR-425-5p, mmu-miR-9-5p, mmu-miR-758-3p, mmu-miR-124-3p, mmu-miR-26a-5p
